Organism: Candida albicans SC5314
Source: Gene Ontology annotations
Aspect: molecular function
Evidence codes: IBA biological aspect of ancestor

Genes annotated directly (1):
- ARO1 (Aro1p): enables, IBA

GO term: shikimate 3-dehydrogenase (NADP+) activity
Catalysis of the reaction: shikimate + NADP+ = 3-dehydroshikimate + NADPH + H+.
Identifier: GO:0004764
Parent terms: is a oxidoreductase activity, acting on the CH-OH group of donors, NAD or NADP as acceptor
